# Hsp70 protein binding

Organism: Candidozyma auris
Source: Gene Ontology annotations
Aspect: molecular function
Evidence codes: IEA electronic annotation

Binding to a Hsp70 protein, heat shock proteins around 70kDa in size.

Genes annotated directly: enables, IEA (5):
B9J08_001309, B9J08_001385, B9J08_000122, B9J08_005368, B9J08_002379

Identifier: GO:0030544
Parent terms: is a heat shock protein binding; is a protein-folding chaperone binding
